endonuclease complex
Escherichia coli K-12, Gene Ontology annotations

A protein complex which is capable of endonuclease activity.

Identifier: GO:1905348
Parent terms: is a intracellular protein-containing complex; is a catalytic complex
Child terms with annotated genes: endoribonuclease complex (2); endodeoxyribonuclease complex (14)
Aspect: cellular component
Evidence codes: IBA biological aspect of ancestor; IPI physical interaction

Genes annotated directly (2):
- mcrB (5-methylcytosine-specific restriction enzyme subunit McrB;mcrB-S): part of, IPI PMID:31296862
- mcrC (Type IV methyl-directed restriction enzyme EcoKMcrBC subunit): part of, IPI PMID:31296862; IBA

Further genes annotated to more specific terms (16):
- cho (excinuclease Cho)
- fimB (Type 1 fimbriae regulatory protein FimB)
- fimE (regulator for fimA)
- hsdM (type I restriction enzyme EcoKI methylase subunit)
- hsdR (type I restriction enzyme EcoKI endonuclease subunit)
- hsdS (type I restriction enzyme EcoKI specificity subunit)
- rne (ribonuclease E)
- rnpA (RNase P protein component)
- ruvA (Holliday junction branch migration complex subunit RuvA)
- ruvB (Holliday junction branch migration complex subunit RuvB)
- ruvC (crossover junction endodeoxyribonuclease RuvC)
- uvrA (UvrABC excision nuclease subunit A)
- uvrB (UvrABC excision nuclease subunit B)
- uvrC (UvrABC excision nuclease subunit C)
- xerC (site-specific tyrosine recombinase)
- xerD (site-specific recombinase)
